Organism: Homo sapiens
Source: Enrichr library Azimuth 2023
Set type: marker genes of a cell type
Resource: https://azimuth.hubmapconsortium.org/

Genes (9):
- ANO2 (anoctamin 2)
- GPM6A (glycoprotein M6A)
- LINC02147 (long independently transcribed non-coding RNA 2147)
- MYRIP (myosin VIIA and Rab interacting protein)
- NALF1 (NALCN channel auxiliary factor 1)
- PLCXD3 (phosphatidylinositol specific phospholipase C X domain containing 3)
- PTPRB (protein tyrosine phosphatase receptor type B)
- RYR3 (ryanodine receptor 3)
- VWF (von Willebrand factor)

Set: Adipose-L2-hEndoS2
